# ZMAT1

Organism: Homo sapiens
Source: miEAA, NPInter mature

microRNAs (20):
- hsa-miR-101-3p
- hsa-miR-138-2-3p
- hsa-miR-154-3p
- hsa-miR-205-3p
- hsa-miR-29a-3p
- hsa-miR-3133
- hsa-miR-3163
- hsa-miR-3189-3p
- hsa-miR-320a-3p
- hsa-miR-320b
- hsa-miR-320c
- hsa-miR-320d
- hsa-miR-335-3p
- hsa-miR-4251
- hsa-miR-432-3p
- hsa-miR-4329
- hsa-miR-485-3p
- hsa-miR-487a-3p
- hsa-miR-502-3p
- hsa-miR-890
